Disease: Griscelli syndrome type 2
Species: Homo sapiens
Database: GenCC gene-disease validity submissions
Identifier: MONDO:0011872

Genes (1):
- RAB27A (RAB27A, member RAS oncogene family): definitive (autosomal recessive, ClinGen) PMID:10835631 PMID:10859366; strong (autosomal recessive, Labcorp Genetics (formerly Invitae)) PMID:10835631 PMID:10859366; supportive (autosomal recessive, Orphanet); strong (autosomal recessive, PanelApp Australia) PMID:10704277 PMID:10835631
